neuronal stem cell population maintenance
Sus scrofa, Gene Ontology annotations

Any process in by an organism or tissue maintains a population of neuronal stem cells.

Identifier: GO:0097150
Parent terms: is a stem cell population maintenance
Aspect: biological process
Evidence codes: IEA electronic annotation

Genes annotated directly: involved in, IEA (8):
- MMP24 (matrix metallopeptidase 24)
- NOTCH1 (notch receptor 1)
- DLL1 (delta like canonical Notch ligand 1)
- HES5 (hes family bHLH transcription factor 5)
- CDH2 (cadherin 2)
- HES1 (hes family bHLH transcription factor 1)
- PROX1 (prospero homeobox 1)
- JAG1 (jagged canonical Notch ligand 1)
